Set: metformin
Species: Homo sapiens
Database: Enrichr library Enrichr Users Contributed Lists 2020
Set type: gene lists contributed by users
Resource: https://maayanlab.cloud/Enrichr

Genes (28):
ADAM10, AKIRIN2, ARF1, CALD1, CLU, CTTN, CX3CR1, DUSP1, GNAS, GP5, HNRNPH1, ITGA2B, JAK1, JUND, MCL1, NAMPT, NFKB2, NOG, PDE4B, PDE4D, PICALM, RHOA, SPARC, SRSF5, STX16,
VAMP3, VCAN, VIM
